Organism: Canis lupus familiaris
Source: Gene Ontology annotations
Aspect: biological process
Evidence codes: IBA biological aspect of ancestor; IEA electronic annotation; ISS sequence or structural similarity

Genes annotated directly (3):
- TLR4 (toll like receptor 4): involved in, IBA; IEA
- NR4A1 (nuclear receptor subfamily 4 group A member 1): involved in, ISS
- LY96 (lymphocyte antigen 96): involved in, IBA; IEA

GO term: detection of lipopolysaccharide
The series of events in which a lipopolysaccharide stimulus is received by a cell and converted into a molecular signal. Lipopolysaccharide is a major component of the cell wall of gram-negative bacteria.
Identifier: GO:0032497
Synonyms: detection of LPS
Parent terms: is a detection of molecule of bacterial origin; is a response to lipopolysaccharide
